Transcription factor: MYBL2 (MYB proto-oncogene like 2)
Species: Homo sapiens
Database: ChEA3 tissue library, brain
Content: genes co-expressed with the factor in samples of this tissue

Co-expressed genes (300):
HMGA1 RRM2 PFN1 PTBP1 LMNB2 SLC2A7 UHRF1 DHFR SNRPB MCM4 PCNA ZWINT TYMS TFB1M SLC1A5 PPP1R14B EIF4A1 EIF5A RPLP0 H2AC12 SSRP1 MYO1C YBX1 FEN1 RP11-438E8.2
KRT7 POLD1 H2AC11 HDGF H1-5 HMGB2 JPT2 RPL29 RPL8 TK1 TCF3 RANBP1 PABPC1 ASF1B DEK TUBB6 H3C12 LMNB1 RPS3 NCAPD2 AHCY H2AX MDK H2AC17 DYNC2I2
RAN RPL35 IGF2BP1 RPL10A CDCA5 KIFC1 SERBP1 SAE1 HNRNPAB H4C3 CCNA2 H2AC18 CENPU ITPR3 SDC1 GJD3 FOXM1 MED8 PA2G4 KRT80 SRSF2 TXNDC5 TRIP13 MCM5 TRIM28
RPL21P108 TMEM97 RPL19 HMGN1 CENPV HNRNPF TPM4 PDIA4 RPL23A RPSA NME2 SNRPD3 TKT EEF1B2 DNMT1 GINS1 CCT5 KRT8P18 H2AC20 GINS2 TCF19 H2AC13 NUCLEOLIN TXNRD1 EIF3B
RCC2 TACC3 RPL18A H1-3 CENPM H1-2 TIMELESS LRRC59 TFDP1 NUP188 HNRNPM DUT PKP3 TUBA1B RNASEH2A SF3B4 MCM6 HMGN2 HNRNPD H4C9 CNN2 RPS17 OR10A3 HMGA1P5 FBL
NAA10 EPHB4 MYOF CKS1B TPX2 TAGLN2 HSPD1 NME4 MCM7 SRSF7 PPP4C ALYREF SLC39A1 E2F1 RP11-253M7.3 DNAJC9 MKI67 CTNNAL1 CDCA4 C19orf33 TOMM5 MCM3 CSE1L NCAPG2 CLIC1
BNC1 HNRNPUL1 DSG2 H2AC14 LSM4 CTAGE8 SNRPA H1-4 GMNN RPS16 NOP56 WDR1 VCP EIF4G1 SZRD1 GATAD2A RALY FANCI EZH2 PXN PRDX4 CDT1 EIF4EBP1 ILF3 RPL23AP65
RPS2P5 FLNA FAU ANP32B PRKDC PRELID1 NT5DC2 NPM1 RPL27 PLEKHG4 BTF3 RPS5 RPL30 PCLAF ERH CDC45 PTMA TEAD2 TMPO CHAF1A MICC SNRPD1 TPM3 CDC6 H2AZ1
CTD-2228K2.1 NIBAN2 PARP1 PPM1G CAVIN1 RPL14 SLC4A2 SLC2A4RG SFN CDK2 HNRNPA1P7 PDIA6 DHX9 NCAPH RCC1 UBE2S HMGB3 HNRNPA1 CCT6A SRM NUP62 LIG1 RECQL4 DTYMK YBX3
CDKN2A RPL7A SRSF9 PRMT1 SIGMAR1 SHC1 CST6 LAMB3 SNRPFP4 PPP1CA RPL12 PAICS PIEZO1 SHMT2 ARPC1B SRSF1 PSMA7 RPS2 SMARCC1 RPL12P38 NASP APRT RPS25 HAUS1 PHB2
KPNB1 MYEOV ODC1 COMMD4 PYCR1 RPSAP53 ISYNA1 RPS13 SNRPF TXN MT1B PSMB2 ESPL1 HNRNPC RPS20 RP11-53M11.5 CDC20 CDC25A RPLP2 POGLUT3 NKX2-8 CENPO PIMREG VARS1 PHB1
IRAK1 SIVA1 PKMP5 MYH9 RBM3 PERM1 CENPH FUS RPL36 EIF4A3 C1QBP RPS18 FOSL1 POLE H3C15 H3C14 RP5-1155K23.4 SKA3 EPHA2 UBE2T MELK KRT18P45 RP11-536C10.19 KIF11 SKP2
